# Dabrafenib

Organism: Homo sapiens
Source: Harmonizome dataset DrugBank Drug Targets
Set type: drug
Association: protein-drug associations by manual literature curation
Measurement: association by literature curation

An organofluorine compound and antineoplastic agent, used as its mesylate salt in treatment of metastatic melanoma. (Chemical Entities of Biological Interest Ontology, CHEBI_75045)

Genes (10):
ABCG2, BRAF, LIMK1, NEK11, RAF1, SIK1, SLC22A6, SLC22A8, SLCO1B1, SLCO1B3

Link: http://www.drugbank.ca/drugs/DB08912
